YEF3
Saccharomyces cerevisiae, YeastEnrichr library PPI Hubs BioGRID 2018

Set type: interaction partners of the named gene

Genes (138):
TPA1, RPN11, SAP185, TEF2, SCL1, SYF2, ARP5, RPB3, HHT2, PBA1, CMR1, NUP159, HSC82, PRE1, SCP160, VID30, RTF1, NAB2, TMA46, RPB2, VPS4, PSY2, ARB1, PBP2, ERV14,
RPS22A, YEL023C, NEW1, MID1, ECM29, MLP1, UBC, ESC1, SSB2, RPN10, BRE5, TGL5, YIH1, GIS2, FAP7, IES1, APC5, RRP7, TMA108, CAP2, EFB1, UBP13, RPS22B, HSP82, MYO4,
RPN1, RAD50, PAT1, RLP7, HRD1, SSA1, POM34, SAM50, RVB2, MCM7, ISW1, NDC1, HFM1, ATP10, MCM3, AOS1, RVB1, MMS22, MCM5, CTR9, SBP1, SHE2, DHH1, YLF2, RPT5,
TCB1, SPT7, CDC28, POB3, DSN1, MCK1, CSE4, YPT52, SSE2, CDC19, CDC55, LAM6, SSB1, GID7, LYS4, SLX4, VID24, SGF29, ILS1, MCM2, UBP8, SGF73, DIM1, TOM1, PUF3,
MCM4, PUF2, MOT1, SSF1, HHT1, MCM6, SPT15, HRK1, COG6, SUP35, OTU1, CDC73, TEF1, URB1, TIF4631, NUP192, RPL16A, DBP8, PMP1, KSP1, FCY1, PAB1, STB3, MLP2, NMD3,
SIR2, SEC65, PAF1, LEO1, TIF2, NAM8, YPT6, RPF2, UBP3, CDC16, ACS2, BFR1, RRP1
